Ibuprofen Action Pathway
Mus musculus, SMPDB, Enrichment Map gene sets

Identifier: SMP0000086
Note: members projected from human orthologs

Genes (45):
- Cyp3a16 (cytochrome P450, family 3, subfamily a, polypeptide 16)
- Cyp2b10 (cytochrome P450, family 2, subfamily b, polypeptide 10)
- Hspa5 (heat shock protein family A (Hsp70) member 5)
- Dnajb11 (DnaJ heat shock protein family (Hsp40) member B11)
- Pdia4 (protein disulfide isomerase associated 4)
- Ptgs1 (prostaglandin-endoperoxide synthase 1)
- Lta4h (leukotriene A4 hydrolase)
- Cyp2u1 (cytochrome P450, family 2, subfamily u, polypeptide 1)
- Cyp4f15 (cytochrome P450, family 4, subfamily f, polypeptide 15)
- Cyp2c65 (cytochrome P450, family 2, subfamily c, polypeptide 65)
- Alox8 (arachidonate 8-lipoxygenase)
- Pdia6 (protein disulfide isomerase associated 6)
- Ephx2 (epoxide hydrolase 2, cytoplasmic)
- Alox12 (arachidonate 12-lipoxygenase)
- Cyp2e1 (cytochrome P450, family 2, subfamily e, polypeptide 1)
- Tbxas1 (thromboxane A synthase 1, platelet)
- Slc22a8 (solute carrier family 22 (organic anion transporter), member 8)
- Ptges (prostaglandin E synthase)
- Ugt1a9 (UDP glucuronosyltransferase 1 family, polypeptide A9)
- Gpx1 (glutathione peroxidase 1)
- Ptgds (prostaglandin D2 synthase (brain))
- Ppib (peptidylprolyl isomerase B)
- Cyp2c50 (cytochrome P450, family 2, subfamily c, polypeptide 50)
- Cyp4f18 (cytochrome P450, family 4, subfamily f, polypeptide 18)
- Cyp2j6 (cytochrome P450, family 2, subfamily j, polypeptide 6)
- Sdf2l1 (stromal cell-derived factor 2-like 1)
- Prxl2b (peroxiredoxin like 2B)
- Ugt1a2 (UDP glucuronosyltransferase 1 family, polypeptide A2)
- Slc22a6 (solute carrier family 22 (organic anion transporter), member 6)
- Pdia2 (protein disulfide isomerase associated 2)
- Hyou1 (hypoxia up-regulated 1)
- Cbr1 (carbonyl reductase 1)
- Ptgs2 (prostaglandin-endoperoxide synthase 2)
- Ggt1 (gamma-glutamyltransferase 1)
- Erp29 (endoplasmic reticulum protein 29)
- Cyp4f17 (cytochrome P450, family 4, subfamily f, polypeptide 17)
- Alox15 (arachidonate 15-lipoxygenase)
- Akr1c18 (aldo-keto reductase family 1, member C18)
- Cyp4a32 (cytochrome P450, family 4, subfamily a, polypeptide 32)
- Ptgis (prostaglandin I2 (prostacyclin) synthase)
- Ugt2b1 (UDP glucuronosyltransferase 2 family, polypeptide B1)
- Alox5 (arachidonate 5-lipoxygenase)
- Alox12b (arachidonate 12-lipoxygenase, 12R type)
- Ugt1a1 (UDP glucuronosyltransferase 1 family, polypeptide A1)
- Ltc4s (leukotriene C4 synthase)
